hematopoietic stem cell
Homo sapiens, Harmonizome dataset TISSUES Text-mining Tissue Protein Expression Evidence Scores

A blood cell progenitor or mother cell representing a slightly later stage than the blast cell; it has the capacity for both replication and differentiation, and has pluripotentiality, giving rise to precursors of various different blood cell lines, such as the proerythrocyte and myeloblast, which cannot self-replicate and must differentiate into more mature daughter cells. (BRENDA Tissue and Enzyme Source Ontology, BTO_0000725)

Set type: tissue
Association: protein-tissue associations from automated text-mining of biomedical literature
Measurement: association by text-mining

Genes (1651):
CD34 IL3 FLT3 PROM1 THPO PSMA7 CSF2 CXCL12 NES CD38 KITLG NOTCH1 HLA-C CD33 HOXB4 RUNX1 THY1 CSF3 MPL GATA2 PIGA CD44 CD19 SPTA1 CD4
OLIG2 DCX MATK CXCR4 JAK2 EPO NEUROG3 SOX2 GFAP HBA1 HBA2 FGF2 NCAM1 HOXA9 HLA-A HOXD9 KDR TGFB1 ABL1 FUT4 SHH TAL1 ITGA4 MEIS1 ABCG2
EPOR BMI1 FER LMO2 FN1 ASCL1 IL11 BMP2 PAX6 IL6 TP53 AKT1 ITGA2B SOX9 ISL1 CD7 NANOG JAG1 DLL1 TNF BMP4 CSF3R MCAM RBFOX3 FANCC
ITGA5 ALPL NUP98 ALPG ARHGEF1 NKX2-2 PTPRC ALPP ITGAM TET2 RUNX2 VEGFA NOG CD24 NUMB ITGB3 KRT19 CDH5 GFI1 CR1 TFRC FXYD5 PAX2 GMPS WT1
RAG2 IL2RG IL7 LCK BGLAP CCL3 INS STAT3 CDKN2A FGF1 VCAM1 EBF1 CCR4 GATA4 ALB PAX5 OLIG1 ADA CSF1R BCR CD164 EVPL DLK1 RBPJ MYB
FLT1 WNT3A FANCA PTF1A SOX17 NEUROD1 IL2 PTEN IGF1 GALC MNX1 HES5 AFP IL1A GFI1B PDGFRA MBP CCR5 CD86 NOTCH2NLA FGF10 NOTCH2 ASXL1 BDNF CDKN1A
MYF5 DNMT3B NGFR TCF3 PAX3 KIR3DL2 RGMA MECOM CCND1 CDH2 NEUROG2 MYOD1 MSI1 LGR5 CD48 VWF MTOR SRC SPI1 KRT8 SH2B3 HLA-DPB1 CNTF PTPN11 FGF7
CLEC11A TERT PAX7 PCNA BMP7 NPM1 ACAN KLF1 CDH1 CD52 CSF1 IL4 GLB1 HBG2 HRAS KRT14 IL1B IL7R KRT5 CD9 DES FOXP3 H3-7 PGK1 ANGPT1
H3-3B H3-3A SPP1 SOX10 NKX2-5 MEF2C GJA1 MIXL1 KIR2DL1 ID2 KRT7 ANXA5 IFNA1 CD80 ICAM1 PAX4 CD59 BCL2L1 SELL EZH2 PBX1 GATA3 MMP9 CASP3 RAG1
HNF4A SP7 FABP7 CD40 CLPS LHX2 MET SIX2 MSI2 DPP4 CDKN1B EPCAM KLF4 SRY CD5 PDGFRB FGFR1 GBA1 ITGAL NGF SFTPC FOXG1 DHFR WNT5A GYPA
CEBPE KLRC1 ZBTB16 CITED1 MYH11 CD83 VSX2 KLF10 NEUROG1 SLC17A5 KIT HLA-B FASLG SALL4 SOX4 NRAS PRDM16 IDUA SOX1 MGMT SMO GLI1 HDAC9 LYL1 NOTCH4
MAP2 FANCD2 RARS1 PTH IHH FIP1L1 PTCH1 DNTT IFNG KRAS PDGFB GP1BA MLLT1 CCND2 AHR PPCS KRT15 CDKN1C HOXA10 GCG CDK2 GDNF FOXA2 CD55 STAT5A
DKK1 CD40LG ALCAM RARA CDC42 IL5 PREB RPS6KB2 ETV6 PF4 SYS1 NFE2 ANGPTL5 EGFR BMP6 CSF2RA TH TBX5 CTPS1 NOTCH3 JUN KRT3 ESR1 F8 IBSP
CD27 RAC1 JAG2 ABCB1 WNT11 NOS3 AXIN2 MYOG RAC3 MPO CD96 CNP FTH1 CREB1 ERBB2 PPARG ARHGAP45 FTL PRKN FOXK2 VAV1 ID3 MBTPS1 DCLRE1C CABIN1
JAK3 GDF2 FOXK1 LEF1 WNT10B ID1 MYO1G WAS MYCN BIRC5 HDAC1 FBXW7 SELP CDK4 TSPO NAAA ABO DNMT3A APOE UNC13D CXCL8 NF1 SELPLG TGFB3 HES6
ATM SCGB1A1 KIR2DL3 SIRPA AIF1 IDH1 BMPR1A PRF1 SOX5 CCND3 UROS DSPP NTF3 JAK1 CBFA2T3 GSX2 HEY1 NKX2-1 MYC GMNN KRT18 BAALC CCR2 SMAD2 SPTB
FOXD3 HBB FLI1 SELE HOXB8 TBR1 HIF1A SYP IKZF1 SCAI GYPC RET KMT2E TMSB4X FGF4 TBX18 IRF8 NUMBL LTF HLA-DQB3 TF MESP1 TIE1 KRT12 ATOH7
TCF4 RUNX1T1 CCR7 CRKL SMAD4 KLRD1 HOXD13 FLT3LG MYOCD CD68 FGF8 PITX2 OSTC CDX4 TYRO3 AR ALDH1A1 TNC MMP2 DLL4 CD58 TGFB2 PTPN18 PROX1 HMGA2
GINS4 IL3RA MDM2 SPARC CTLA4 ZFPM1 FGFR2 SALL1 DNMT1 TCF21 ZFX FOS TNFSF11 CCL2 CCL3L1 RPS14 PTPN3 CCR3 CRP SLC6A7 DKC1 STAT1 MGAT4C REST WNT1
ATOH1 BAX GATA1 FOXO3 AMELY ELAVL3 C6orf136 PCDHB11 NHSL2 CCR1 AK6 CALB2 KIR3DL1 HLA-DRB4 B3GAT1 FOXO1 HOXB3 AMELX EGR1 EYA1 JPH4 SIX1 PODXL BCL11A ENO2
SPRY1 SCARB2 IL10 FOXJ1 SMAD3 HLA-E NEUROD4 GLI2 TNK1 MAML1 PAXBP1 TNFRSF1B STAT5B WNT2B CD36 CD47 PLP1 SOX6 NRG1 ACP3 PDXK SMARCA4 ITGA6 ELF5 SOX3
FOXP2 BCL2L11 GDF11 CDK6 LEP CDH11 RAC2 SOX12 GZMB CD69 CD276 STMN2 GAB2 ARSA KAT6A SPIB BCL6 ABCB5 HDAC3 DCLK1 DBX1 TRIM45 CRX SCARB1 FLT4
LYN LHX1 TBX1 RHEBL1 KLRK1 IL15 ETS1 PDX1 PRRX1 FGFR3 IGF2 TAGLN HMX1 WNT9B ASCL3 TLR4 IRF2 PAFAH1B1 MAFB CSPG4 CDA EOMES B2M GATA6 SMAD5
PRRX2 SBDS OVOL2 CITED2 PRAME SOX11 TNFRSF1A CHGA OSM SOD2 CXCR2 DLL3 DICER1 WNT3 PTN ITGB1 COL2A1 BANF1 CD63 CXCR3 CTNNB1 ACE SFRP1 CD22 KDM1A
HACD1 SNAI2 ELF4 ANGPTL3 CARS1 MITF ELANE SIX3 TMA7 MSX1 GPI CMA1 ANGPT2 GSTA1 PROM2 IPO13 CALB1 IDS MOG PRKDC XIAP TNFSF10 TWIST1 FEZF2 THOC5
BRCA1 WNT6 FANCE BTK DLX1 IL6R YAP1 NKX6-2 SIRT1 KMT2A SRF GPR17 COL1A1 MS4A3 FZD6 LRP5 TRIB2 WNT7B CKAP2 SETMAR PROP1 FABP4 GLI3 SHMT2 DEK
ITGA2 RCVRN TNNT2 FOXA1 DOCK8 ZHX2 TINF2 IVD PTPRD PTPN12 TLR2 FGF20 DLX5 TCF12 IL2RA FOXN1 PSEN1 TWIST2 CDKN2D SST ZNF521 MEIS2 S1PR1 TNFRSF11B KIR2DL2
RELB HEY2 CASP8 SUZ12 OCIAD1 LXN G6PD TAT WNT10A FZD7 PRG4 MX1 HOXC6 NHSL1 FOXN4 RUNX3 HOXB2 IL9 CBL EP300 GLT8D1 EMX1 FOXM1 NCR1 RB1
NKAP UGT2B17 ADAMTS13 FAT4 MYEF2 BCL11B CREBBP GP9 IGFBP2 TFF2 IRF1 THBD BMP3 IGF1R DKK2 EFNB2 KLRC2 GZMH DCN FGF9 LYVE1 FZD1 MSGN1 FZD8 PRC1
PRTN3 CASP5 ASRGL1 WNT7A LIFR LAMP1 GPSM2 TNFRSF12A DISP2 CD1C CD200 CAT LFNG ETV2 SLC20A2 SIK1 NR3C1 NDN HOXA4 BHLHA15 COL10A1 MUC1 CCN3 NDEL1 MIR181C
UEVLD SH2D5 TIMP1 IRF6 RLBP1 EWSR1 OVOL1 ONECUT1 LYZ FZD4 FZD5 CD79A TCF7 CXCL10 GSTA4 POLR1B TCIRG1 WNT9A VEGFC TRIM5 ATP6V0A2 NR4A2 IGDCC4 TRAC HNF1B
UBC MAPK8 SEBOX PPY NFATC1 SMIM3 NFIX GSTA3 ILK CTSG TBX2 COMP GSTA2 FHL2 DAPK2 CTSK APP TMEM140 CRAMP1 VIM GRB2 RPS27A HES3 HHEX PGF
G0S2 TACC3 CYCS GLUL APC OTX2 LTN1 LCE1E BCL2 CD74 SOX21 ALDH1A3 CABLES1 RASA4 TYK2 PTHLH FAH LRP6 GDF5 SAA1 AHI1 AURKB GYPE S100B HOXA5
CXCL9 EEF1A1P6 PHC1 ESAM PIWIL1 MYH6 CDCP1 CASP9 CEP68 KLRB1 HGF UNKL ALAS2 NKX6-1 CYBB DYRK3 MAG ZNF423 KDM6B RYK PLAU LIM2 RHD MYD88 UBB
H2AX TACSTD2 ACHE CDX2 CD244 MAEA EMCN RHO FNDC3B NEDD9 TSLP GJB1 EEF1A1 EPHB4 PIM2 CDKN2B DECR1 ATF5 PCGF2 TBX20 SOCS3 NTN1 STK36 PGR WNT16
ASPM MN1 LHX8 MIR10A PTCH2 HMMR SFRP2 IL17A IFNB1 WIF1 HLF CDCA4 PTH1R TGFBR2 HOXA3 SMARCA2 GAS6 IVL CDKN2C LEPR HLA-DRB1 AXL LLGL2 CCDC140 VENTX
TBX3 UTF1 HOXA11 EMX2 AXIN1 ID4 CD6 KLRA1P GSTP1 LMNA FYN TBX6 LBX1 CUL4A ZC3H18 VIL1 DMD CD109 RFX3 LAMB2 GAP43 NOD2 IER3 MYCL CCL19
DAPK1 MCM2 RHCE MDM4 HAS1 DCHS1 REL IRAK1BP1 INA MIR223 SYK EPC2 TNFSF13B WNT4 RELN CCR6 PTPMT1 MSX2 SMAD7 TBX21 HEYL FRZB MIR17 LTA PBXIP1
HEMGN EPHB3 AKAP13 TDO2 ABCC1 CLEC12A MRAP RPS19 NEIL3 EAF1 S1PR5 HOXC4 FBXL16 MIR221 INSM1 ZIC1 ALK FOXO4 SERTAD4 EGFL6 LSAMP FZD2 KDM6A FOXL1 RGS18
FES INPP5D ZNF467 THBS4 HCK CPM MAPK14 PSTPIP1 LMX1A CXCL5 EFNB3 ETS2 TTC7A L3MBTL1 IDO1 HMGB1 STXBP2 FUT6 OR4C12 ERVW-1 LUM EGR2 AQP5 LLGL1 NOS2
GJC1 GDF15 AHCTF1 COMMD6 NUMA1 HLA-G HAS2 LCE1D LOX IDH2 TICAM2 CDT1 ADGRE5 MAPK3 CFAP57 HBEGF WNT2 CHL1 AP3B1 HHIP CKAP2L ERBB4 RBM15 CD177 EZH1
ADGRG1 IL1RN CCN2 PDCD2 ANGPTL2 F3 TFEC MYO7A ACTL6A CSNK1A1 NPRL3 GAD2 ROBO4 COX18 IRX6 SH2D1A CCDC28A H4C3 H4C2 H4C1 H4C6 H4C5 H4C4 H4C12 H4C11
H4C9 H4C8 ZBTB45 H4C15 H4C14 H4C13 NUP214 ITGB4 CCL25 H4C16 CNPY1 CD207 STIL GSTT4 CIITA HDC GSTT1 SPCS1 C5AR1 CASR SPN LYST OLIG3 RPL22L1 LRP11
EDA NR2F2 PML MRC1 KRT38 KLF2 BCL2A1 SMAD9 TNS1 SRSF2 SYN1 PLGRKT CDK1 NFAT5 PLET1 NCOA2 WNT5B MLLT3 ASPA FECH IGKC DPY30 FOXC1 LHFPL2 EPHB2
EPDR1 SLC2A2 CYGB HOXB1 CCNA1 TRIM3 PEBP1 USP37 CCNA2 MYL7 SLC1A3 TRIM71 MIB1 BGN KLF5 ICAM3 GRM5 KIF20B LIG4 VHL MST1 MAFG DGCR8 CARD17P HLX
IFNGR1 GAS2L3 POU5F1 MCM7 HLA-DQB1 ALOX15B RSPO1 GSTM1 CCL5 TNMD FGFR4 LY9 IL10RA HOXB6 PKM ZBTB18 SERPINC1 PTGS2 SPRY4 BRCA2 F9 PPIG PDPN DBNDD2 PTK2B
DCK JARID2 FABP5 LY6E ITGB2 CACNA1D WDR18 SWAP70 RPL11 SPRED3 HMOX1 C6orf89 PLXNC1 BTG2 MMP12 CEBPD LARP4B MLF1 CAV1 SMTN DNER CEACAM8 RSRC1 ALDH1A2 APLNR
CA2 MSTN RIMBP2 VSX1 ATG7 TSC22D2 GOT2 CFC1 OGN DOT1L PARP1 TNR KIF27 TNIK LDLR AFF1 EFNB1 MTHFR MIR93 SIGLEC7 PXN POFUT1 TMEM88 DIAPH1 POU3F2
E2F3 NKX2-8 IL13 P2RX5 ADAM10 TLX1 MYF6 FRS2 KLF15 IRX3 TLR3 KAT6B NANOGP1 CHAF1B HDAC5 G3BP1 CD37 POMC NEUROD2 GAD1 MIR145 TNFSF9 EZR RFX1 AJAP1
NET1 IL23R C3AR1 NHEJ1 CLDN11 LIN7B HLA-DQA1 POU4F1 MUC5B CD3E GSN CILK1 FCER1A HNRNPA0 DNAH8 TLR9 NOP10 NPS SLC25A19 SETBP1 RTN4 SIX6 NOX4 DRC9 FANCF
ACBD6 NDRG2 GAST CTCF TSPAN2 HAND2 S1PR3 MIX23 RCC1 CTAG1A DKK3 DPYSL3 ALDH16A1 QKI BAK1 PARD6A SERPINE1 MAPT HCN4 HOXA2 TMSB4Y IRGM TCOF1 TAC1 PLA2G1B
ZFP37 PRNP HPR CARTPT DHH PTPRZ1 NUSAP1 FCGR1A IL5RA PHF23 MAP4 ACTA1 OSTM1 STRC STRCP1 KRTAP1-3 CNR1 HSP90AA1 CYP1A1 ZNF470 EXOSC9 PRDM11 EPHA4 SIN3A RAD51
QRSL1 PEAR1 CCDC80 HOXC9 EXO1 CCNB1 TMEM43 PRDX2 AKT2 ACTB GCFC2 CD163 CCNF IL1RAP MECP2 JUP SLAMF1 NFIC CXCR5 RIOK2 KRTAP1-1 IGHV3-30 ECRG4 CCL13 ELN
RETREG1 ALOX5 ITGA3 RHOV JAM2 SETD7 BEX2 SEMA7A RACGAP1 NOX1 NDUFB11 TGFBI APAF1 CTAG1B GPX1 IGFBP3 HMX2 VDR CDH22 KIRREL3 EPHA7 TUBG1 SIGLEC8 MC1R PROKR1
UCP1 CPA1 SLTM ANK1 NFKBIA HP MAP1B OTX1 CST3 FCRLA CXCL1 GSX1 COPS5 USE1 F2R ARHGAP35 CYP1B1 DAAM2 CD160 HMGB3 CTNS NUCLEOLIN RIOK1 FBLIM1 DDB1
SKP2 ZNF45 H2BC11 P2RY10 GSK3B EN1 PJA1 ACTG1 SLIT2 PROCR FANCM IL22 SATB1 EAF2 TRIM33 LHX3 VCAN GAPDH XCL1 HAMP ARSB JUNB TSPAN9 GPX5 GPX4
CALM1 CALM3 CALM2 GUSB PLG ABCA1 HSPA4 PTGS1 TLR7 CTSD FCGR2A TRAF6 LY96 P2RX7 CSN1S1 CTSS PPBP C3 TLR1 ARG1 ABCG1 F2 S100A9 APOA1 GOT1
CTSB GJB6 NT5E CXCL2 LPA LPL NLRP3 STAT6 PTGDS IL18 IRF3 CLEC7A DCSTAMP MGAM CX3CR1 HDAC11 APOB TLR6 IRAK1 MMP1 FGR CALCR MIF CCL4 IRAK4
PCLAF TYROBP PLA2G4A SPG7 CCL22 LGALS3 CCL17 GSR RNASEH2A TREM1 IL12B RELA TLR5 LBP HSPD1 PPARA PLA2G2A LPO MEFV IL34 PLAT CD209 PGM1 CD14 CALCA
MMP3 IL23A F7 SLC11A1 HBE1 EPB41 BCKDHA SLC4A1 PROS1 PON2 CCL7 ITGAX CX3CL1 PLA2G10 KNG1 FCGR3A PKLR PON1 AGER NELFCD TLR8 FCER2 OLR1 IKBKB CCL8
EDN1 CP PTGES FCGR2B SEC23B OSCAR SLC40A1 TXN TBXAS1 CHIT1 CCL20 TNFRSF11A MERTK SERPINA1 NFKBIB PTAFR CCL18 F5 ICAM4 GP6 S100A8 IRAK3 CXCR1 KAT5 PTGER4
NFE2L2 ANXA1 CCL4L2 CCL4L1 ADAM17 ACKR1 MAF TREM2 THBS1 FPR2 CCL21 APOH SFTPD ADCY2 OAT SCN2A CTSL PDE4A CTSC CFI HAVCR1 INSR CD46 ALOX15 CEL
CAMP TFPI VCL MARCO P2RY6 RAP1A SCARF1 SLC11A2 RIGI RHAG SLC2A1 CXCL11 COX5A BSG HBD PLA2G7 SOCS1 AZU1 GGT1 MMP13 CFP CD2 HK1 PTPN6 CD1B
CD1D MIR146A PLCG2 ANTXR1 IFNAR2 CLEC6A TIMP2 VIPR1 IRF7 HLA-DPA1 AIM2 ACP5 PTS CFH SRGN CADM1 CISH P2RY2 MFGE8 MMP7 ODC1 HPX ICAM2 IFNA2 PTGIR
APCS LY75 CD200R1 SAG NPTN OCSTAMP SERPINB1 MSR1 CCL24 NLRC4 TIRAP PI3 FPR1 CCR8 TUBB1 ITGAD CSK KLHL25 CD1A LTB4R CCL15 LAMP2 MMRN1 NOD1 F12
LCN2 MAP2K3 RETNLB SLPI F10 CCL23 F13A1 C1R C1S IL1R1 ITGAE NBEAL2 EIF2S1 DNM2 MAPKAPK2 CXCL14 GP5 LAMP3 SERPINB2 GUCY2C HSPA8 CXCL16 BPI CD93 SERPINF2
FSCN1
